Organism: Drosophila melanogaster
Source: Gene Ontology annotations
Aspect: molecular function
Evidence codes: IEA electronic annotation; ISS sequence or structural similarity

Genes annotated directly (1):
- Bcat (Branched chain amino acid transaminase): enables, IEA; ISS

GO term: branched-chain-amino-acid:2-oxoglutarate transaminase activity
Catalysis of the reaction: a branched-chain amino acid (L-leucine, L-isoleucine and L-valine) + 2-oxoglutarate = L-glutamate + a 2-oxocarboxylate derived from the branched-chain amino acid.
Identifier: GO:0004084
Synonyms: branched-chain amino acid aminotransferase activity; branched-chain-amino-acid transaminase activity
Parent terms: is a amino acid transaminase activity
Child terms with annotated genes: L-leucine:2-oxoglutarate transaminase activity (1); L-valine:2-oxoglutarate transaminase activity (1); L-isoleucine:2-oxoglutarate transaminase activity (1)
